Gene list: SSH1
Species: Saccharomyces cerevisiae
Database: YeastEnrichr library PPI Hubs BioGRID 2018
Set type: interaction partners of the named gene

Genes (51):
- SRP14 (RNA-binding signal recognition particle subunit SRP14)
- YET1 (Yet1p)
- COX4 (cytochrome c oxidase subunit IV)
- ELO2 (fatty acid elongase ELO2)
- GAS3 (putative 1,3-beta-glucanosyltransferase)
- BFR1 (Bfr1p)
- DHH1 (DExD/H-box ATP-dependent RNA helicase DHH1)
- PMT1 (dolichyl-phosphate-mannose-protein mannosyltransferase PMT1)
- SND3 (Snd3p)
- KAR2 (Hsp70 family ATPase KAR2)
- SBH1 (Arf family guanine nucleotide exchange factor SBH1)
- GOT1 (Got1p)
- ELO3 (fatty acid elongase ELO3)
- VAM6 (Vam6p)
- GSF2 (Gsf2p)
- SEC66 (Sec63 complex subunit SEC66)
- SBH2 (Arf family guanine nucleotide exchange factor SBH2)
- SCS7 (fatty acid alpha-hydroxylase)
- VHS3 (phosphopantothenoylcysteine decarboxylase complex subunit VHS3)
- VMA11 (H(+)-transporting V0 sector ATPase subunit c')
- CUE1 (Cue1p)
- SWP1 (dolichyl-diphosphooligosaccharide-protein glycotransferase)
- PIS1 (CDP-diacylglycerol--inositol 3-phosphatidyltransferase)
- ERV25 (Erv25p)
- HEK2 (Hek2p)
- NAB2 (mRNA-binding protein NAB2)
- ERP4 (Erp4p)
- SSS1 (translocon subunit SSS1)
- PUF3 (mRNA-binding protein PUF3)
- ERV29 (protein ERV29)
- GPI2 (phosphatidylinositol N-acetylglucosaminyltransferase)
- TIF2 (translation initiation factor eIF4A)
- RPN10 (proteasome regulatory particle base subunit RPN10)
- YHR140W (uncharacterized protein)
- SRP102 (Signal recognition particle receptor subunit beta)
- ORM2 (sphingolipid homeostasis protein ORM2)
- ERP1 (Erp1p)
- SUC2 (beta-fructofuranosidase SUC2)
- SEC28 (coatomer subunit epsilon)
- MST27 (DUP240 family protein MST27)
- SSC1 (Hsp70 family ATPase SSC1)
- IFA38 (ketoreductase)
- SEC63 (protein-transporting protein SEC63)
- STE24 (zinc metalloprotease)
- LAC1 (sphingosine N-acyltransferase LAC1)
- ERG25 (methylsterol monooxygenase)
- SNL1 (Snl1p)
- PHO86 (Pho86p)
- ISW1 (chromatin-remodeling ATPase ISW1)
- YOP1 (Yop1p)
- ERG11 (sterol 14-demethylase)
